Hmg20b (high mobility group 20B)
Mus musculus, DoRothEA, low-confidence levels D and E

Confidence scale: A (highest, curated) to E (lowest, predicted from motifs or co-expression)

Confidence E, positive mode of regulation (804):
1110065P20Rik, 2310033P09Rik, 2310061I04Rik, 3110040N11Rik, 4933405L10Rik, 5031439G07Rik, 6820408C15Rik, 9430015G10Rik, Abca2, Abca7, Abhd12, Abhd17a, Abhd8, Acap3, Acbd6, Acd, Actr1b, Adamts10, Adamts7, Adap1, Adat3, Adck1, Adck5, Adissp, Agap3,
Agbl5, Agrn, Agtrap, Aip, Ajm1, Akt1s1, Aldh16a1, Anapc2, Ankrd13b, Ankrd13d, Ankrd54, Anks3, Ano8, Antkmt, Ap1s1, Ap2a1, Ap2m1, Ap4m1, Ap5z1, Apba3, Arf5, Arfgap1, Arhgap33, Arhgap4, Arhgap45,
Arhgef1, Arl2, Arrdc1, Arsa, Arvcf, Asic3, Aspscr1, Atg4b, Atg4d, Atox1, Atp13a1, Atp5f1d, Atp5if1, Aurkaip1, B020011L13Rik, B3gat3, Babam1, Bad, Baiap2l2, Bax, Bbln, BC024978, Bcl2l12, Bcl7c, Bhlhe40,
Bloc1s1, Bmp1, Borcs6, Brat1, Brca2, Brf1, Bricd5, Brsk1, Btbd2, Btbd6, C030006K11Rik, Cabin1, Cacfd1, Cacnb1, Cacnb3, Cactin, Camta2, Capn1, Capn10, Card19, Carhsp1, Cbx4, Cc2d1a, Ccdc102a, Ccdc106,
Ccdc107, Ccdc124, Ccdc137, Ccdc157, Ccdc22, Ccdc28b, Ccdc61, Ccdc85b, Ccdc88b, Ccdc92, Cchcr1, Ccm2, Ccs, Cd276, Cdc34, Cdc34b, Cdc42ep5, Cdk2ap2, Cebpz, Cenpt, Cep131, Cfap119, Cfap410, Chchd6, Chmp1a,
Chpf, Chtf18, Ciao3, Cib1, Cic, Clcn7, Cln3, Cmtm3, Cnp, Cnpy2, Cntrob, Col6a2, Commd4, Commd7, Coq4, Coq8b, Coro1b, Coro7, Cracr2b, Crat, Creld2, Crip2, Crocc, Csnk1g2, Csnk2b,
Cstpp1, Ctbp1, Ctdsp1, Ctxn1, Cuedc1, Cuedc2, Cuta, Cxxc1, Cyb5r2, Cyhr1, Cyth2, Dapk3, Dcaf15, Dctn2, Dctn3, Dda1, Ddah2, Ddx41, Ddx49, Deaf1, Def8, Dennd6b, Dgat1, Dgcr6, Dgkq,
Dgkz, Dmpk, Dnajc4, Dock6, Dok1, Dpm3, Dpp7, Drap1, Dtymk, Dut, Dvl1, Dvl2, Dxo, E4f1, Ebf4, Eci1, Eefsec, Egln2, Ehmt2, Eif3g, Elob, Elp5, Emc10, Eme2, Eml3,
Endov, Enkd1, Epn1, Erbb2, Ercc1, Eva1b, Evi5l, Faah, Faap100, Fam174c, Fam193b, Fam229a, Fam234a, Fam3a, Fam53b, Fam89b, Fam98c, Fastk, Fbrsl1, Fbxl15, Fbxl19, Fbxl6, Fbxl8, Fbxl9, Fbxw5,
Fchsd1, Fcsk, Fhod1, Fkbp2, Fkbp8, Flywch1, Fnbp1, Fzr1, Gak, Gas6, Gdi1, Gfer, Gga1, Gipc1, Gipc3, Git1, Gna11, Gnai2, Gnb1l, Gnptg, Gpaa1, Gpr108, Gpr137, Gps1, Gpsm1,
Gpx1, Gpx4, Grhpr, Grina, Grk2, Gsdmd, Gstk1, Gtpbp3, Guk1, Gusb, Gzmm, H2aj, H2ax, Haghl, Haus5, Hcfc1r1, Hdac10, Hes6, Higd2a, Homer3, Hps1, Hras, Hs1bp3, Hsf1, Hyal1,
Hyal3, Idh3b, Idh3g, Idua, Ifi27, Ift140, Ift27, Ift43, Il17rc, Impdh1, Inf2, Ino80b, Inpp5e, Inppl1, Ints15, Iqsec2, Irf3, Irf4, Isoc2a, Isoc2b, Isyna1, Josd2, Katnb1, Kctd13, Kctd17,
Kifc2, Kmt5a, Kmt5c, Krabd3, Krtcap2, Kxd1, Lamb2, Lamtor4, Limd2, Lime1, Lin7b, Llgl1, Lmf1, Lmf2, Lmntd2, Loxl1, Lrfn4, Lrp3, Lrpprc, Lrrc14, Lrrc27, Lrrc28, Lrrc45, Lrrc75b, Lrwd1,
Lsm4, Lsm7, Ltbp3, Lztr1, Lzts2, Mad1l1, Maged2, Man1b1, Manbal, Map1lc3a, Map2k2, Map2k7, Map3k10, Map4k2, Mapk8ip3, Marchf2, Marchf9, Mast3, Maz, Mbd3, Mboat7, Mcoln1, Mcrip1, Mcrip2, Mcrs1,
Med15, Med16, Med24, Med25, Men1, Metrn, Mettl26, Mex3d, Mfsd12, Mib2, Mical1, Micall2, Micos13, Mif4gd, Miga2, Miip, Mink1, Mllt1, Mmp17, Mmp23, Mms19, Mob2, Mospd3, Mpg, Mrgbp,
Mroh1, Mrpl28, Mrpl41, Mrpl43, Mrpl55, Mrps26, Mrps34, Mrps6, Mta1, Mus81, Mvb12a, Mxd3, Mxd4, Myg1, Myo9b, Mypop, Mzt2, Naa10, Naa38, Naa60, Nabp2, Nagk, Naprt, Nat14, Nbl1,
Ncaph2, Nck2, Ndor1, Ndufa11, Ndufa13, Ndufb11, Ndufb11b, Ndufb7, Ndufs7, Ndufs8, Ndufv1, Necab3, Neil1, Nelfa, Nelfb, Nelfe, Nenf, Nfatc4, Nfkbil1, Nme3, Nme4, Nmral1, Nol3, Nosip, Noxa1,
Npdc1, Npepl1, Nprl2, Nrbp2, Nrm, Nrsn2, Nt5c, Nt5c2, Nt5c3b, Nubp2, Nudt1, Nudt14, Nudt22, Oaz1, Ogfr, Orai1, Osbpl5, Otub1, Otud5, Oxld1, P2rx4, P3h1, P3h4, P4htm, Pacs2,
Pak4, Pank4, Paox, Parp10, Paxx, Pcbp4, Pcgf2, Pcsk1n, Pcsk4, Pcyt2, Pemt, Pepd, Pex11g, Pex39, Pfkl, Pgap6, Pgls, Phlda3, Phpt1, Pick1, Pidd1, Pigq, Pih1d1, Pin1, Pin1rt1,
Pip5k1c, Pkd1, Pkn1, Pkn3, Plcb3, Pld3, Plekha4, Plekhf1, Plekhn1, Plod3, Plxna3, Pnkd, Pnkp, Pnpla2, Pnpla6, Podxl2, Pofut2, Pold1, Pold4, Poln, Polr2e, Polr2g, Polr2j, Polrmt, Pomt1,
Ppdpf, Ppfia3, Ppp1r12c, Ppp1r13l, Ppp1r16a, Ppp1r35, Ppp1r37, Ppp2r3d, Ppp2r5b, Ppp6r2, Prkrip1, Prob1, Prpf31, Prr14, Prrt1, Prrt3, Psd, Psenen, Psmg3, Psrc1, Pstpip1, Ptdss2, Ptov1, Ptpa, Ptpn23,
Pusl1, Qpctl, Qtrt1, Rab11b, Rab13, Rab24, Rab40c, Rabac1, Rabep2, Rabggta, Rabl6, Rac3, Rad9a, Raly, Ranbp3, Rangrf, Rapsn, Rbck1, Rbm42, Recql4, Reep4, Rell2, Repin1, Rex1bd, Rfng,
Rfxank, Rgs12, Rhbdd3, Rhbdf1, Rhbdl1, Rhoc, Rhot2, Rhpn1, Ring1, Ripor1, Rnaseh2c, Rnf126, Rnf166, Rnf215, Rnf220, Rnh1, Rnpepl1, Rogdi, Romo1, Rpl13, Rps15, Rps19bp1, Rps6ka4, Rps6kb2, Rpusd1,
Rpusd3, Rras, Rtkn, Rtl8a, Rtl8b, Rtl8c, Rusc1, Rxrb, S100a13, Sap30bp, Sat2, Scaf1, Scand1, Scnm1, Scrib, Scrn2, Scx, Sdf4, Sdhaf1, Sdr39u1, Serf2, Sf3a2, Sfi1, Sfxn5, Sgsm2,
Sgsm3, Sgta, Sh3bp5l, Sh3gl1, Sh3glb2, Sharpin, Shkbp1, Shroom1, Sigirr, Sipa1, Sirt6, Slc12a9, Slc22a17, Slc25a1, Slc25a29, Slc25a39, Slc26a6, Slc27a1, Slc2a8, Slc33a2, Slc35b2, Slc35d2, Slc35h1, Slc38a10, Slc39a13,
Slc39a3, Slc49a3, Slc4a2, Slc52a2, Slc75a1, Smg9, Smpd4, Snapc2, Snorc, Snrnp25, Sod3, Sorbs3, Sox12, Spata20, Spatc1l, Spef1, Spg7, Sphk2, Spns1, Sppl2b, Spsb3, Ssbp4, Ssh3, Ssna1, Stard3,
Stk11, Stk11ip, Stk16, Stk25, Stk32c, Stx4a, Sugp1, Surf2, Swi5, Syce1l, Syde1, Tab1, Tada3, Taf10, Taf1c, Taok2, Tarbp2, Taz, Tbc1d10a, Tbc1d22a, Tbcb, Tbxa2r, Tcea2, Tcf25, Tcf3,
Tcf7l1, Tcirg1, Tecpr1, Tedc1, Tesk1, Tfam, Tfeb, Tfpt, Tgfb1, Tgfb1i1, Tgfbr3l, Thap4, Thap7, Thop1, Timm17b, Timm29, Tle5, Tmc6, Tmed3, Tmem102, Tmem115, Tmem134, Tmem160, Tmem161a, Tmem175,
Tmem198, Tmem205, Tmem219, Tmem259, Tmem9, Tmem94, Tmub1, Tmub2, Tnfrsf14, Tnip2, Tnk2, Tnrc18, Tor2a, Tpra1, Trabd, Tradd, Trappc6a, Trim3, Trim8, Triobp, Trip6, Trir, Trmt2a, Trp53i13, Trpm4,
Trpt1, Tsc22d4, Tsen34, Tsen54, Tspo, Tsr3, Ttyh3, Tubg2, Tubgcp2, Tubgcp6, Txnrd2, Tyk2, Ubac1, Ubald1, Ube2j2, Ube2m, Ubxn11, Ubxn6, Uck1, Uckl1, Ucn, Ucn2, Ulk3, Unc119, Unc93b1,
Uqcc2, Usf2, Usp20, Uxt, Vamp5, Vps16, Vps26b, Vps28, Vps51, Vps72, Vps9d1, Wdr13, Wdr24, Wdr54, Wdr83, Wdr83os, Whr1, Wiz, Xab2, Xrcc1, Ydjc, Yif1b, Yju2b, Yme1l1, Zbtb17,
Zbtb45, Zc3h3, Zdhhc1, Zdhhc8, Zfand2b, Zfp13, Zfp141, Zfp219, Zfp358, Zfp386, Zfp414, Zfp428, Zfp467, Zfp511, Zfp524, Zfp580, Zfp598, Zfp628, Zfp688, Zfp719, Zfp768, Zfp771, Zfp787, Zfp865, Zmiz2,
Zmym3, Zmynd10, Znhit1, Zswim7
